# general adaptation syndrome

Organism: Mus musculus
Source: Gene Ontology annotations
Aspect: biological process
Evidence codes: IDA direct assay; IEA electronic annotation; IMP mutant phenotype; ISO sequence orthology; ISS sequence or structural similarity

General adaptation syndrome is the set of changes in various organ systems of the body, especially the pituitary-endocrine system, in response to a wide range of strong external stimuli, both physiological and psychological. It is described as having three stages: alarm reaction, where the body detects the external stimulus; adaptation, where the body engages defensive countermeasures against the stressor; and exhaustion, where the body begins to run out of defenses.

Genes annotated directly (7):
- Crh (corticotropin releasing hormone): involved in, IDA PMID:16682628; IDA PMID:22992525; ISO
- Crhr1 (corticotropin releasing hormone receptor 1): involved in, IMP PMID:21885734; IDA PMID:22992525; IMP PMID:9620773
- Crhr2 (corticotropin releasing hormone receptor 2): involved in, IMP PMID:10742107; IMP PMID:10742108; IMP PMID:10742109; IDA PMID:22992525; 2 more
- Nr4a2 (nuclear receptor subfamily 4, group A, member 2): acts upstream of or within, IMP PMID:12385813
- Ucn (urocortin): involved in, IMP PMID:20937857; ISS; ISO; IEA
- Ucn2 (urocortin 2): involved in, IMP PMID:20937857
- Ucn3 (urocortin 3): involved in, IMP PMID:17360501; IMP PMID:20404164; IMP PMID:20937857; IEA; 1 more

Further genes annotated to more specific terms (4):
- Zfp212 (Zinc finger protein 212)
- Hcn1 (hyperpolarization activated cyclic nucleotide gated potassium channel 1)
- Tmem74 (transmembrane protein 74)
- Penk (preproenkephalin)

Identifier: GO:0051866
Synonyms: general adaptation syndrome, physiological process; general adaptation syndrome, physiological response; physiological process during general adaptation syndrome; physiological response during general adaptation syndrome
Parent terms: is a multicellular organismal response to stress
Child terms with annotated genes: general adaptation syndrome, behavioral process (5)
